Organism: Homo sapiens
Source: miEAA, miRTarBase mature

microRNAs (10):
- hsa-miR-6516-5p
- hsa-miR-6807-5p
- hsa-miR-6825-5p
- hsa-miR-658
- hsa-miR-377-5p
- hsa-miR-26b-5p
- hsa-miR-6086
- hsa-miR-25-5p
- hsa-miR-6499-3p
- hsa-miR-455-3p

microRNA set: JAM2
